microRNA set: carnitine O-acetyltransferase activity (GO:0004092)
Species: Mus musculus
Database: miEAA, GO Annotations indirect mature

microRNAs (2):
mmu-miR-124-3p, mmu-miR-324-3p
